thiamine phosphate phosphatase activity
Schizosaccharomyces pombe, Gene Ontology annotations

Catalysis of the reaction: thiamine phosphate + H2O = thiamine + phosphate.

Identifier: GO:0042131
Synonyms: thiamin monophosphate phosphatase; thiamin phosphate phosphatase activity; ThMPase
Parent terms: is a phosphatase activity
Aspect: molecular function
Evidence codes: IMP mutant phenotype

Genes annotated directly (1):
- pho4 (thiamine-repressible acid phosphatase Pho4): enables, IMP PMID:1868574
